# GO0005516 calmodulin binding

Organism: Homo sapiens
Source: miEAA, miRWalk GO mature

microRNAs (108):
- hsa-let-7a-5p
- hsa-let-7b-5p
- hsa-let-7c-5p
- hsa-let-7e-5p
- hsa-miR-1-3p
- hsa-miR-100-5p
- hsa-miR-103a-3p
- hsa-miR-106b-3p
- hsa-miR-106b-5p
- hsa-miR-107
- hsa-miR-10a-5p
- hsa-miR-10b-5p
- hsa-miR-122-5p
- hsa-miR-124-3p
- hsa-miR-125b-5p
- hsa-miR-1260b
- hsa-miR-128-3p
- hsa-miR-1296-5p
- hsa-miR-1301-3p
- hsa-miR-130b-3p
- hsa-miR-133a-3p
- hsa-miR-138-5p
- hsa-miR-143-3p
- hsa-miR-145-5p
- hsa-miR-148b-3p
- hsa-miR-149-5p
- hsa-miR-155-5p
- hsa-miR-15a-5p
- hsa-miR-15b-5p
- hsa-miR-16-5p
- hsa-miR-17-5p
- hsa-miR-181b-5p
- hsa-miR-183-5p
- hsa-miR-185-5p
- hsa-miR-186-5p
- hsa-miR-18a-3p
- hsa-miR-18a-5p
- hsa-miR-192-5p
- hsa-miR-193b-3p
- hsa-miR-195-5p
- hsa-miR-196a-5p
- hsa-miR-197-3p
- hsa-miR-204-5p
- hsa-miR-205-5p
- hsa-miR-20a-5p
- hsa-miR-21-5p
- hsa-miR-212-3p
- hsa-miR-214-3p
- hsa-miR-215-5p
- hsa-miR-218-5p
- hsa-miR-219a-5p
- hsa-miR-22-3p
- hsa-miR-221-3p
- hsa-miR-222-3p
- hsa-miR-23a-3p
- hsa-miR-23b-3p
- hsa-miR-24-3p
- hsa-miR-25-3p
- hsa-miR-26a-5p
- hsa-miR-26b-5p
- hsa-miR-27a-3p
- hsa-miR-28-5p
- hsa-miR-296-3p
- hsa-miR-30a-5p
- hsa-miR-30b-5p
- hsa-miR-30c-2-3p
- hsa-miR-30c-5p
- hsa-miR-30d-3p
- hsa-miR-30e-5p
- hsa-miR-31-5p
- hsa-miR-32-5p
- hsa-miR-320a-3p
- hsa-miR-320b
- hsa-miR-324-3p
- hsa-miR-324-5p
- hsa-miR-328-3p
- hsa-miR-331-3p
- hsa-miR-335-5p
- hsa-miR-340-5p
- hsa-miR-342-3p
- hsa-miR-346
- hsa-miR-34a-5p
- hsa-miR-362-5p
- hsa-miR-374b-5p
- hsa-miR-375-3p
- hsa-miR-378a-5p
- hsa-miR-421
- hsa-miR-423-3p
- hsa-miR-423-5p
- hsa-miR-484
- hsa-miR-505-3p
- hsa-miR-532-3p
- hsa-miR-589-3p
- hsa-miR-615-3p
- hsa-miR-652-3p
- hsa-miR-7-5p
- hsa-miR-708-5p
- hsa-miR-744-5p
- hsa-miR-769-3p
- hsa-miR-877-3p
- hsa-miR-877-5p
- hsa-miR-9-5p
- hsa-miR-92a-3p
- hsa-miR-92b-3p
- hsa-miR-93-3p
- hsa-miR-93-5p
- hsa-miR-98-5p
- hsa-miR-99b-5p
